Organism: Homo sapiens
Source: miEAA, miRTarBase mature

microRNAs (111):
- hsa-let-7a-5p
- hsa-let-7b-5p
- hsa-let-7c-5p
- hsa-let-7d-5p
- hsa-let-7e-5p
- hsa-let-7f-5p
- hsa-let-7g-5p
- hsa-let-7i-5p
- hsa-miR-101-3p
- hsa-miR-106a-5p
- hsa-miR-106b-5p
- hsa-miR-1207-3p
- hsa-miR-1252-5p
- hsa-miR-1285-3p
- hsa-miR-1304-3p
- hsa-miR-1306-5p
- hsa-miR-1307-3p
- hsa-miR-1343-3p
- hsa-miR-141-3p
- hsa-miR-142-5p
- hsa-miR-144-3p
- hsa-miR-145-5p
- hsa-miR-17-5p
- hsa-miR-196a-3p
- hsa-miR-200a-3p
- hsa-miR-202-3p
- hsa-miR-20a-5p
- hsa-miR-20b-5p
- hsa-miR-224-3p
- hsa-miR-2276-3p
- hsa-miR-2355-5p
- hsa-miR-23a-5p
- hsa-miR-23b-5p
- hsa-miR-3187-5p
- hsa-miR-3190-5p
- hsa-miR-34b-3p
- hsa-miR-3609
- hsa-miR-3614-5p
- hsa-miR-3675-3p
- hsa-miR-3692-5p
- hsa-miR-3926
- hsa-miR-3929
- hsa-miR-4261
- hsa-miR-4282
- hsa-miR-4284
- hsa-miR-4458
- hsa-miR-4478
- hsa-miR-4496
- hsa-miR-4500
- hsa-miR-4530
- hsa-miR-4638-5p
- hsa-miR-4698
- hsa-miR-4699-3p
- hsa-miR-4712-5p
- hsa-miR-4735-5p
- hsa-miR-4793-3p
- hsa-miR-4796-3p
- hsa-miR-4803
- hsa-miR-485-5p
- hsa-miR-5008-3p
- hsa-miR-508-5p
- hsa-miR-517a-3p
- hsa-miR-517b-3p
- hsa-miR-517c-3p
- hsa-miR-5189-5p
- hsa-miR-5195-3p
- hsa-miR-519a-3p
- hsa-miR-519b-3p
- hsa-miR-519c-3p
- hsa-miR-519d-3p
- hsa-miR-522-3p
- hsa-miR-526b-3p
- hsa-miR-548ah-5p
- hsa-miR-548c-3p
- hsa-miR-548s
- hsa-miR-5590-3p
- hsa-miR-6071
- hsa-miR-612
- hsa-miR-646
- hsa-miR-6500-3p
- hsa-miR-651-3p
- hsa-miR-6512-3p
- hsa-miR-660-3p
- hsa-miR-661
- hsa-miR-665
- hsa-miR-6720-5p
- hsa-miR-6737-3p
- hsa-miR-6741-3p
- hsa-miR-6742-3p
- hsa-miR-6771-3p
- hsa-miR-6778-3p
- hsa-miR-6783-3p
- hsa-miR-6849-3p
- hsa-miR-6852-5p
- hsa-miR-6860
- hsa-miR-6882-3p
- hsa-miR-6884-5p
- hsa-miR-6888-5p
- hsa-miR-6890-3p
- hsa-miR-7157-3p
- hsa-miR-7160-5p
- hsa-miR-7162-3p
- hsa-miR-766-3p
- hsa-miR-770-5p
- hsa-miR-7703
- hsa-miR-888-3p
- hsa-miR-890
- hsa-miR-93-3p
- hsa-miR-93-5p
- hsa-miR-939-3p
- hsa-miR-98-5p

microRNA set: DNAJC28
